# PMC4196925-pone.0109760.s005.xlsx-Supp Table 1 Genes In Immune mo-GATA3 Mod GATA3

Organism: Homo sapiens
Source: Enrichr library Rummagene transcription factors
Set type: gene sets mined from supplementary tables of open-access papers
Resource: https://rummagene.com/

Genes (86):
- ZNF365 (zinc finger protein 365)
- WNT1 (Wnt family member 1)
- S1PR1 (sphingosine-1-phosphate receptor 1)
- ITK (IL2 inducible T cell kinase)
- CDC25B (cell division cycle 25B)
- MLLT6 (MLLT6, PHD finger containing)
- LAT (linker for activation of T cells)
- PCNX2 (pecanex 2)
- GATA3 (GATA binding protein 3)
- CHD3 (chromodomain helicase DNA binding protein 3)
- HELB (DNA helicase B)
- TC2N (tandem C2 domains, nuclear)
- KIF22 (kinesin family member 22)
- LTBP3 (latent transforming growth factor beta binding protein 3)
- CLIC5 (CLIC family member 5)
- BMPR1A (bone morphogenetic protein receptor type 1A)
- TSHZ1 (teashirt zinc finger homeobox 1)
- DOCK9 (dedicator of cytokinesis 9)
- PLCG1 (phospholipase C gamma 1)
- CAMK2N1 (calcium/calmodulin dependent protein kinase II inhibitor 1)
- RIC8B (RIC8 guanine nucleotide exchange factor B)
- SIGIRR (single Ig and TIR domain containing)
- KIF21A (kinesin family member 21A)
- BRD1 (bromodomain containing 1)
- CALM1 (calmodulin 1)
- CCSER2 (coiled-coil serine rich protein 2)
- SPEF2 (sperm flagellar and cilia associated 2)
- TNRC6C (trinucleotide repeat containing adaptor 6C)
- CD96 (CD96 molecule)
- KLF12 (KLF transcription factor 12)
- PPFIA3 (PPFI scaffold protein A3)
- CCDC136 (coiled-coil domain containing 136)
- ADAM22 (ADAM metallopeptidase domain 22)
- NMT2 (N-myristoyltransferase 2)
- ZFYVE9 (zinc finger FYVE-type containing 9)
- SLC39A13 (solute carrier family 39 member 13)
- DLG3 (discs large MAGUK scaffold protein 3)
- TNFRSF25 (TNF receptor superfamily member 25)
- TIGIT (T cell immunoreceptor with Ig and ITIM domains)
- BCL9L (BCL9 like)
- BCR (BCR activator of RhoGEF and GTPase)
- ENO2 (enolase 2)
- WNT10B (Wnt family member 10B)
- ZNF831 (zinc finger protein 831)
- DRC2 (dynein regulatory complex subunit 2)
- TNIK (TRAF2 and NCK interacting kinase)
- FYCO1 (FYVE and coiled-coil domain autophagy adaptor 1)
- PGRMC2 (progesterone receptor membrane component 2)
- TRAF1 (TNF receptor associated factor 1)
- NAP1L3 (nucleosome assembly protein 1 like 3)
- EVA1C (eva-1 homolog C)
- TMEM116 (transmembrane protein 116)
- JMY (junction mediating and regulatory protein, p53 cofactor)
- ETNK2 (ethanolamine kinase 2)
- LCK (LCK proto-oncogene, Src family tyrosine kinase)
- ATG16L1 (autophagy related 16 like 1)
- PLCD1 (phospholipase C delta 1)
- HAUS3 (HAUS augmin like complex subunit 3)
- NEO1 (neogenin 1)
- ZSWIM5 (zinc finger SWIM-type containing 5)
- RASA3 (RAS p21 protein activator 3)
- SUPT3H (SPT3 homolog, SAGA and STAGA complex component)
- BCL11B (BCL11 transcription factor B)
- LIME1 (Lck interacting transmembrane adaptor 1)
- GRAMD2B (GRAM domain containing 2B)
- AAK1 (AP2 associated kinase 1)
- THRA (thyroid hormone receptor alpha)
- RORA (RAR related orphan receptor A)
- MGAT4A (alpha-1,3-mannosyl-glycoprotein 4-beta-N-acetylglucosaminyltransferase A)
- PRKCQ (protein kinase C theta)
- PIK3R1 (phosphoinositide-3-kinase regulatory subunit 1)
- GPRIN3 (GPRIN family member 3)
- BICDL1 (BICD family like cargo adaptor 1)
- SV2A (synaptic vesicle glycoprotein 2A)
- CNPY4 (canopy FGF signaling regulator 4)
- MTFP1 (mitochondrial fission process 1)
- RASGRP1 (RAS guanyl releasing protein 1)
- CCDC85C (coiled-coil domain containing 85C)
- CLDND1 (claudin domain containing 1)
- PBX4 (PBX homeobox 4)
- MAP3K12 (mitogen-activated protein kinase kinase kinase 12)
- ULK3 (unc-51 like kinase 3)
- SPOCK2 (SPARC (osteonectin), cwcv and kazal like domains proteoglycan 2)
- NAP1L2 (nucleosome assembly protein 1 like 2)
- TNFAIP3 (TNF alpha induced protein 3)
- ANKRD13B (ankyrin repeat domain 13B)

Study: PMC4196925
